Organism: Xenopus tropicalis
Source: Gene Ontology annotations
Aspect: biological process
Evidence codes: IBA biological aspect of ancestor; ISS sequence or structural similarity

Genes annotated directly (2):
- foxo1 (forkhead box O1): acts upstream of or within, ISS
- chga (chromogranin A): involved in, IBA

GO term: negative regulation of insulin secretion
Any process that stops, prevents, or reduces the frequency, rate or extent of the regulated release of insulin.
Identifier: GO:0046676
Synonyms: down regulation of insulin secretion; down-regulation of insulin secretion; downregulation of insulin secretion
Parent terms: is a negative regulation of protein secretion; is a regulation of insulin secretion; is a negative regulation of peptide hormone secretion
Regulates: negatively regulates insulin secretion
